Organism: Drosophila melanogaster
Source: FlyEnrichr library GO Biological Process GeneRIF
Set type: genes linked to the term through PubMed papers that mention both

Genes (12):
Ire1 MCU mthl10 192347 Stim l(2)gl Gbp1 Itpr aPKC Xbp1 crb Orai

Set: inositol metabolic process (GO:0006020)
